# Leukemia, Megakaryoblastic, of Down Syndrome

Organism: Homo sapiens
Source: Harmonizome dataset CTD Gene-Disease Associations
Set type: disease
Association: gene-disease associations by manual literature curation
Measurement: association by literature curation

Genes (8):
- CTCF (CCCTC-binding factor)
- DCAF7 (DDB1 and CUL4 associated factor 7)
- RAD21 (RAD21 cohesin complex component)
- STAG2 (STAG2 cohesin complex component)
- TP53 (tumor protein p53)
- EZH2 (enhancer of zeste 2 polycomb repressive complex 2 subunit)
- KANSL1 (KAT8 regulatory NSL complex subunit 1)
- NRAS (NRAS proto-oncogene, GTPase)

Link: http://ctdbase.org/detail.go?type=disease&acc=MESH:C566025
